Organism: Rattus norvegicus
Source: miEAA, KEGG mature

microRNAs (21):
- rno-miR-18a-5p
- rno-miR-98-5p
- rno-miR-182
- rno-miR-384-5p
- rno-miR-16-5p
- rno-miR-21-5p
- rno-miR-26b-5p
- rno-miR-290
- rno-let-7a-5p
- rno-miR-124-3p
- rno-miR-19b-3p
- rno-miR-9a-5p
- rno-miR-30c-1-3p
- rno-miR-29a-3p
- rno-miR-146a-5p
- rno-miR-34a-3p
- rno-miR-34a-5p
- rno-miR-199a-5p
- rno-miR-17-5p
- rno-miR-322-5p
- rno-miR-193b-3p

microRNA set: Acute myeloid leukemia
